positive regulation of protein transport
Bos taurus, Gene Ontology annotations

Any process that activates or increases the frequency, rate or extent of the directed movement of a protein into, out of or within a cell, or between cells, by means of some agent such as a transporter or pore.

Identifier: GO:0051222
Synonyms: up regulation of protein transport; up-regulation of protein transport; upregulation of protein transport
Parent terms: is a positive regulation of transport; is a regulation of protein transport; is a positive regulation of protein localization; is a positive regulation of establishment of protein localization
Regulates: positively regulates protein transport
Child terms with annotated genes: positive regulation of Golgi to plasma membrane protein transport (5); positive regulation of protein secretion (48); positive regulation of intracellular protein transport (43); positive regulation of lipoprotein transport (4); positive regulation of retrograde protein transport, ER to cytosol (2); positive regulation of ubiquitin-dependent endocytosis (1)
Aspect: biological process
Evidence codes: ISS sequence or structural similarity

Genes annotated directly (1):
- CHP1 (calcineurin like EF-hand protein 1): involved in, ISS

Further genes annotated to more specific terms (102):
NR1H4 EFNA5 POFUT4 PDX1 CACNG4 IER3IP1 CLN3 PRKCD TRPM5 APOE CNST HDAC3 TRIM28 CDH1 NNAT ECT2 TPR ZC3H12A MLLT6 BAG3 EP300 PRKD1 SFN OAZ1 OAZ3
UCN3 PIK3R2 GCK OR51E2 TGFB1 AKAP5 ANG ATP2C1 RBM22 EDEM1 KIF20B AKT1 GPLD1 XPO4 DNM1L PIK3R1 PPP3CB FGG ZFAND1 LOC786363 ABCC8 GHRH CACNA2D1 FRMD4A PRR5L
ZPR1 EDEM2 IRS2 RAC1 EFCAB7 PCNT C1QTNF3 BAIAP3 BLK ANKRD1 ICE1 B3GAT3 INS TGFB2 GHRL PTPN23 TARDBP GOLPH3L JUP PPID MLXIPL GCG POFUT3 HCLS1 ACSL3
RFX6 NEUROD1 CHP2 PTPN22 RIPOR1 PCM1 CEP290 NLGN2 MCU CAMK1 MYO18A TMED10 F2RL1 TMEM97 YWHAE RACK1 CEP131 RXRA GPER1 LEP ABCG1 PGRMC1 IGF1 ARF6 ADCY8
OAZ2 SIRT6
